Organism: Mus musculus
Source: Enrichr library MGI Mammalian Phenotype Level 4 2024
Set type: genes associated with a phenotype
Resource: http://www.informatics.jax.org/

Genes (19):
Abca4 Atp13a2 CCL13 Ccr2 Cers1 Cmya5 Fuca1 Gba1 Glmp Grn Lrrk2 Ppargc1a Ppt1 Ppt2 Sirt7 Slc6a8 THUMPD3-AS1 Vps35 Wdr45

Gene set: Lipofuscinosis MP:0008842
